MED21 (mediator complex subunit 21)
Homo sapiens, RegNetwork

Targets (9):
ELOA, CDK9, CDK8, THRB, THRA, BRCA1, POLR2A, TFG, BTF3
